# G47748JZ

Organism: Homo sapiens
Source: Harmonizome dataset GlyGen Glycosylated Proteins
Set type: glycan
Association: protein-ligand (chemical) associations curated from protein association studies
Measurement: association by literature curation

Genes (41):
CR1, CNDP1, CDH5, PXDN, DPP4, FGL2, CP, ATRN, FETUB, CDHR5, F5, SERPING1, KLKB1, ENPP2, IGF2R, IGHM, IL33R, CDH13, C1R, TCN1, ITIH4, ADAMTS13, ADGRF5, SERPINA1, LRP1,
OLFM1, KLK3, AHSG, MSLN, IGHG4, FGFR4, SEMA7A, ADGRL4, HGFAC, ITGA5, OSMR, CDH2, KRT9, ECM1, LAMA2, CD109

Link: https://glygen.org/glycan/G47748JZ
